MAZ (MYC associated zinc finger protein)
Homo sapiens, ChEA3 tissue library, skin

Content: genes co-expressed with the factor in samples of this tissue

Co-expressed genes (300):
RPS2, TMUB1, CDK16, SENP3, SZRD1, KHSRP, INO80E, U2AF2, SF3A2, RNF40, CALM3, MYBL2, KLHDC3, APH1A, RABL6, PES1, UBE2M, STRN4, POLD1, TELO2, MBD3, PRKCSH, NELFB, MTA1, DCAF15,
PRRC2A, SGTA, GDI1, SMARCB1, TRAF7, E2F1, BAG6, PRPF19, NEURL4, TAB1, LLGL1, PTBP1, BTBD2, ZNF768, FKBP8, RAC3, EMD, ATAD3A, HIRA, MRPS34, PPP5C, LIG1, ELK1, MAF1, RECQL4,
FBXL19, ZNF205, TRIM28, ZNF653, CSNK1G2, PAQR4, PYGO2, CDT1, UBE2S, PPP4C, TAF6L, ZNF787, PRELID1, SPINDOC, SF3A1, NSMF, HSF1, KCTD17, PDXP, MTA2, THOP1, CSNK1E, DGKZ, EEF2, DHX30,
GRK6, DYNC2I2, CHTF8, SF3B2, VARS2, PFKL, GFER, TRABD, WDR5, MCM2, SSRP1, RALY, PARD6A, HDHD5, ARHGDIA, MED24, SNRPA, DDX54, STARD3, MRPL12, CENPB, WDR6, USP5, CDCA5, TMEM250,
CLPTM1L, TOMM40, AKT1, LONP1, EEF1G, SMARCD1, PTPA, IRAK1, CTDNEP1, SCAF1, RPS2P5, ATXN7L3, LMNB2, TMEM198, MRPL37, ZNF777, RPL29, FZR1, CHERP, SNRNP70, SLC4A2, STK11, CARM1, ZMYND19, CD2BP2,
SART1, B4GALT2, GANAB, SIGMAR1, VARS1, EIF5A, RAVER1, PPP6R1, FASTK, SNRPB, E2F4, IRF2BP1, TSSK6, GPS1, DAZAP1, SRRT, CEP131, HNRNPAB, LRRC45, FBL, SLC2A4RG, KIFC1, USF2, SMIM45, CCHCR1,
CCDC106, CIZ1, NFKBIL1, WIZ, RNF126, CDK4, GSK3A, RHOT2, TAOK2, BAX, PEX10, TUFM, SLC25A39, USP19, GNB2, ATXN2L, H2AX, USP21, RBM38, LSM14B, MEPCE, MCM5, HNRNPUL1, RPSA, CTB-50L17.10,
PIK3R2, NACC1, AAMP, HDGF, RAB1B, RBM15B, CHTF18, PELP1, PPP1R14B, MIF, ATF4, NADK, CMTR1, SMG5, ZBTB12, PSMD3, PRMT1, PKN3, TP53I13, CSK, ALYREF, REXO1, GNL1, HNRNPL, TRMT2A,
PYCR2, TSPAN17, PARP1, KLC2, TMEM129, PTOV1, SCAP, BSG, GTF2H4, SGSM3, FUZ, DHFR, NDOR1, DHX37, NRGN, CDC25A, OGFR, DVL2, SBF1, COPE, RBM42, POLDIP2, FEN1, XAB2, YKT6,
INTS1, UPF1, GPRIN1, MAP2K2, RNF167, RPS9, PTGES2, MCM7, C1QBP, AP1B1, UBA1, PEX5, LRFN4, TRIR, PPAN, RP11-80H5.5, UBE2J2, RANGAP1, SAMD1, DDB1, KATNB1, LSM4, LRWD1, MEN1, SF3B4,
DHRS13, TMEM259, NCLN, CPSF7, RAB35, EDC4, SF1, DHX34, GTPBP6, RAB5C, PRCC, MTCH1, WDR18, AGBL5, TBC1D9B, SCRIB, RPL8, XRCC3, YBX1, DTX3, PRR7, PPM1G, RPL7A, PBX2, TEDC2,
JTB, URM1, SYMPK, MADCAM1, CFL1, VPS4A, BOP1, REPIN1, STUB1, STK25, TCOF1, RCC1, BAHD1, ARMC6, ATP6V0E2, UCK1, SUMO3, INPPL1, CDC37, DEAF1, NT5C3B, PRR14, ENTR1, SRSF9, TBC1D10B
